# Protein kinase A subunits

Organism: Homo sapiens
Source: HGNC gene groups

In cell biology, protein kinase A (PKA) is a family of enzymes whose activity is dependent on cellular levels of cyclic AMP (cAMP). PKA is also known as cAMP-dependent protein kinase (EC 2.7.11.11). PKA has several functions in the cell, including regulation of glycogen, sugar, and lipid metabolism. It should not be confused with 5'-AMP-activated protein kinase (AMP-activated protein kinase). References: PMID:35252178.

Members (7):
- PRKACA (protein kinase cAMP-activated catalytic subunit alpha)
- PRKACB (protein kinase cAMP-activated catalytic subunit beta)
- PRKACG (protein kinase cAMP-activated catalytic subunit gamma)
- PRKAR1A (protein kinase cAMP-dependent type I regulatory subunit alpha)
- PRKAR1B (protein kinase cAMP-dependent type I regulatory subunit beta)
- PRKAR2A (protein kinase cAMP-dependent type II regulatory subunit alpha)
- PRKAR2B (protein kinase cAMP-dependent type II regulatory subunit beta)

Identifier: HGNC group 2144
